Organism: Caenorhabditis elegans
Source: GTRD 18.06 (part 1 of 2)
Method: at least one ChIP-seq meta-cluster of the factor in the promoter, -1000 to +100 bp from the transcription start site

Bound genes (4870):
21ur-10023 21ur-10044 21ur-10079 21ur-10110 21ur-10111 21ur-10205 21ur-10208 21ur-10250 21ur-10291 21ur-10352 21ur-1041 21ur-10433 21ur-10524 21ur-10547 21ur-10581 21ur-10611 21ur-10649 21ur-10710 21ur-10734 21ur-10797 21ur-10890 21ur-10927 21ur-10957 21ur-11022 21ur-11063
21ur-11069 21ur-11110 21ur-1113 21ur-11143 21ur-11152 21ur-11157 21ur-11187 21ur-11261 21ur-11345 21ur-11359 21ur-11363 21ur-11384 21ur-11432 21ur-11485 21ur-11527 21ur-11529 21ur-11549 21ur-11559 21ur-11577 21ur-11578 21ur-11631 21ur-11680 21ur-11780 21ur-11798 21ur-11826
21ur-11836 21ur-11840 21ur-11931 21ur-11937 21ur-11966 21ur-12013 21ur-12033 21ur-12086 21ur-12119 21ur-12120 21ur-12138 21ur-12141 21ur-12242 21ur-12279 21ur-12286 21ur-12294 21ur-12337 21ur-12378 21ur-12380 21ur-12468 21ur-12496 21ur-12499 21ur-12537 21ur-1258 21ur-12604
21ur-1261 21ur-12668 21ur-12693 21ur-12719 21ur-12740 21ur-12748 21ur-12756 21ur-12759 21ur-12793 21ur-12794 21ur-12807 21ur-12859 21ur-12875 21ur-12918 21ur-12937 21ur-12945 21ur-13 21ur-13011 21ur-13029 21ur-13046 21ur-13076 21ur-13138 21ur-13146 21ur-13162 21ur-13200
21ur-13210 21ur-13227 21ur-13233 21ur-13256 21ur-1328 21ur-13310 21ur-13331 21ur-13346 21ur-13358 21ur-13362 21ur-13399 21ur-13444 21ur-13468 21ur-13480 21ur-13525 21ur-13533 21ur-13550 21ur-1357 21ur-13577 21ur-1359 21ur-13616 21ur-13651 21ur-13665 21ur-1368 21ur-13692
21ur-13723 21ur-13751 21ur-13772 21ur-1387 21ur-14023 21ur-14025 21ur-14027 21ur-14096 21ur-14129 21ur-14207 21ur-14253 21ur-14295 21ur-14312 21ur-14338 21ur-14347 21ur-14419 21ur-14492 21ur-14516 21ur-14537 21ur-14546 21ur-14570 21ur-14590 21ur-14633 21ur-14646 21ur-14662
21ur-14704 21ur-14718 21ur-14724 21ur-14776 21ur-14793 21ur-14806 21ur-14815 21ur-14878 21ur-14910 21ur-14922 21ur-14923 21ur-14926 21ur-14930 21ur-14944 21ur-14949 21ur-150 21ur-15005 21ur-15008 21ur-15024 21ur-15028 21ur-15064 21ur-15082 21ur-15098 21ur-15099 21ur-15145
21ur-15154 21ur-15164 21ur-15178 21ur-15210 21ur-15223 21ur-15245 21ur-15247 21ur-1525 21ur-15293 21ur-15343 21ur-15353 21ur-15388 21ur-15409 21ur-15419 21ur-15444 21ur-15461 21ur-15522 21ur-15544 21ur-15547 21ur-15624 21ur-15630 21ur-15640 21ur-15670 21ur-1578 21ur-1580
21ur-1581 21ur-1591 21ur-1645 21ur-1662 21ur-168 21ur-1694 21ur-178 21ur-1786 21ur-1796 21ur-1800 21ur-1815 21ur-1853 21ur-1867 21ur-1908 21ur-2072 21ur-2138 21ur-2162 21ur-2177 21ur-2237 21ur-2239 21ur-2298 21ur-2361 21ur-2369 21ur-2403 21ur-2417
21ur-2427 21ur-2462 21ur-2469 21ur-253 21ur-2546 21ur-2569 21ur-2599 21ur-2607 21ur-2635 21ur-2674 21ur-2764 21ur-2771 21ur-2834 21ur-2842 21ur-2895 21ur-3019 21ur-3044 21ur-3045 21ur-3047 21ur-3265 21ur-3285 21ur-3310 21ur-3341 21ur-3427 21ur-3500
21ur-3510 21ur-356 21ur-3655 21ur-3718 21ur-3785 21ur-3824 21ur-3838 21ur-3864 21ur-3962 21ur-3987 21ur-3993 21ur-3995 21ur-4011 21ur-404 21ur-4042 21ur-409 21ur-4138 21ur-4225 21ur-4254 21ur-4337 21ur-4352 21ur-4363 21ur-4409 21ur-4427 21ur-4553
21ur-4609 21ur-4612 21ur-4615 21ur-4621 21ur-4660 21ur-4779 21ur-4785 21ur-4851 21ur-4887 21ur-4907 21ur-4913 21ur-4914 21ur-4977 21ur-501 21ur-5024 21ur-5026 21ur-5028 21ur-5035 21ur-5152 21ur-5222 21ur-5229 21ur-5237 21ur-5375 21ur-5389 21ur-5406
21ur-545 21ur-5470 21ur-5507 21ur-5520 21ur-5535 21ur-5618 21ur-5629 21ur-5661 21ur-568 21ur-573 21ur-5743 21ur-5825 21ur-5852 21ur-5859 21ur-5867 21ur-5887 21ur-592 21ur-5966 21ur-5979 21ur-5992 21ur-6044 21ur-6072 21ur-6098 21ur-6129 21ur-6138
21ur-6139 21ur-6144 21ur-62 21ur-6245 21ur-6279 21ur-6308 21ur-6356 21ur-6358 21ur-6379 21ur-6387 21ur-6396 21ur-6459 21ur-6499 21ur-6533 21ur-6581 21ur-6602 21ur-6624 21ur-6645 21ur-6647 21ur-6651 21ur-6657 21ur-6659 21ur-6674 21ur-6681 21ur-6692
21ur-6715 21ur-6721 21ur-6736 21ur-6742 21ur-6749 21ur-6793 21ur-6886 21ur-6891 21ur-6965 21ur-6973 21ur-6997 21ur-7009 21ur-7010 21ur-7020 21ur-7056 21ur-7143 21ur-7216 21ur-7255 21ur-7304 21ur-7327 21ur-7330 21ur-7379 21ur-7402 21ur-7507 21ur-7559
21ur-763 21ur-7690 21ur-7722 21ur-7725 21ur-7729 21ur-7732 21ur-7749 21ur-7760 21ur-7809 21ur-7824 21ur-7892 21ur-7899 21ur-7955 21ur-7991 21ur-8002 21ur-8003 21ur-8015 21ur-8058 21ur-8090 21ur-8108 21ur-8115 21ur-8175 21ur-8181 21ur-8200 21ur-8209
21ur-8216 21ur-8250 21ur-8258 21ur-8265 21ur-8271 21ur-8297 21ur-8327 21ur-8344 21ur-844 21ur-8457 21ur-847 21ur-8481 21ur-8587 21ur-8618 21ur-8627 21ur-865 21ur-8655 21ur-8660 21ur-8662 21ur-8734 21ur-8766 21ur-8802 21ur-8837 21ur-8841 21ur-886
21ur-8870 21ur-8888 21ur-8889 21ur-8949 21ur-8961 21ur-9015 21ur-9042 21ur-9060 21ur-9100 21ur-9164 21ur-9282 21ur-9313 21ur-9318 21ur-9319 21ur-944 21ur-9458 21ur-9470 21ur-9510 21ur-9560 21ur-9574 21ur-9612 21ur-9639 21ur-97 21ur-9766 21ur-9847
21ur-9870 21ur-9910 21ur-9930 21ur-9975 21ur-9987 2RSSE.4 aagr-3 aak-2 aakb-2 aakg-3 aakg-4 aakg-5 aars-1 aat-3 abcf-2 abcf-3 abf-6 abhd-3.2 abhd-5.2 abtm-1 acer-1 acin-1 acl-1 acl-2 aco-1
aco-2 acr-14 acr-2 acr-7 acs-16 acs-17 acs-19 acs-2 acs-21 acs-4 act-1 act-2 act-3 act-4 acy-1 adh-1 adk-1 adm-2 adr-1 agef-1 agl-1 ags-3 agt-2 agxt-1 AH9.7
aha-1 ahcy-1 ahsa-1 ain-1 aip-1 aipl-1 air-2 ajm-1 akap-17A akir-1 akt-2 alg-2 alg-5 algn-10 algn-13 algn-14 algn-5 alh-1 alh-2 alh-3 alh-4 alh-8 alh-9 allo-1 ama-1
aman-2 amph-1 ani-1 anmt-3 anr-20 anr-25 ant-1.1 apa-2 apb-1 ape-1 apg-1 app-1 aps-1 aps-2 aps-3 apt-9 aqp-10 aqp-2 aqp-9 arf-1 arf-5 arf-6 ari-1.1 arid-1 arl-8
arp-1 arp-11 arrd-18 arrd-19 arrd-21 arv-1 arx-3 arx-4 arx-6 asb-2 asd-1 asg-2 ash-2 asic-2 asna-2 asp-13 aspm-1 atad-3 atf-2 atf-4 atf-6 atfs-1 atg-16.2 atg-18 atg-9
atgp-1 athp-1 atn-1 atp-1 atp-2 atp-3 atp-4 atp-5 attf-2 attf-3 atx-2 azin-1 B0034.8 B0035.15 B0041.8 B0041.9 B0207.6 B0212.3 B0250.15 B0250.18 B0250.19 B0250.5 B0272.3 B0273.1 B0273.112
B0284.3 B0284.7 B0303.4 B0310.12 B0310.7 B0310.9 B0334.12 B0336.12 B0348.10 B0350.68 B0350.73 B0350.78 B0350.80 B0350.82 B0350.84 B0350.t1 B0361.11 B0361.13 B0361.9 B0365.8 B0379.10 B0379.11 B0379.6 B0393.10 B0393.12
B0395.3 B0403.10 B0412.6 B0412.7 B0432.10 B0457.10 B0457.11 B0457.14 B0457.2 B0457.8 B0491.6 B0495.9 B0496.12 B0507.2 B0511.17 B0523.6 B0524.6 B0546.4 baf-1 bag-1 bath-10 bath-15 bath-36 bath-40 bath-42
bca-1 bcat-1 bcc-1 bckd-1A bcl-7 ben-1 best-1 best-14 bet-2 bgal-1 bir-1 bli-6 bltp-3B bmy-1 bop-1 bra-1 brc-1 bre-4 btb-14 btbd-10 btf-1 bub-1 bud-31 C01B10.48 C01B10.49
C01B10.9 C01B9.6 C01C4.5 C01G10.7 C02B10.3 C02B10.4 C02B10.71 C02B10.72 C02B10.73 C02B4.3 C02B4.9 C02B4.t1 C02B4.t2 C02C6.11 C02C6.13 C02C6.5 C02C6.8 C02F12.t1 C02F4.11 C02F5.10 C02F5.15 C03A3.1 C03A3.2 C03B1.16 C03C11.8
C03H5.3 C03H5.5 C04A11.t1 C04A2.11 C04A2.14 C04A2.9 C04A2.t1 C04C11.11 C04C11.23 C04C11.5 C04C11.8 C04E7.t1 C04G6.12 C04G6.2 C05A9.4 C05A9.9 C05B10.19 C05B5.12 C05C10.3 C05C9.11 C05C9.13 C05C9.14 C05D2.16 C05E11.3 C05E11.9
C05E4.16 C05E7.5 C05G5.1 C05G5.7 C05G6.t1 C06A1.9 C06A5.3 C06A6.14 C06A6.2 C06B3.6 C06B3.7 C06C3.3 C06E2.12 C06E4.4 C06E4.6 C06E7.2 C06E7.4 C06E7.91 C06E7.92 C06G1.t1 C06G4.t1 C07A12.19 C07A4.5 C07A4.6 C07A4.8
C07A9.14 C07A9.9 C07B5.8 C07E3.15 C07E3.9 C07H6.11 C07H6.12 C07H6.14 C07H6.16 C07H6.2 C07H6.9 C08A9.3 C08B11.13 C08C3.10 C08D8.3 C08D8.6 C08E8.12 C08F8.13 C08F8.9 C08G9.6 C08H9.16 C09B7.10 C09B7.12 C09B7.2 C09D4.2
C09D8.11 C09D8.13 C09D8.3 C09D8.5 C09D8.7 C09E7.4 C09E7.7 C09G9.1 C09G9.8 C09H10.11 C09H10.13 C09H10.14 C09H10.5 C10C6.8 C10F3.15 C10G11.13 C10G11.17 C11D2.4 C11E4.10 C11E4.12 C11H1.7 C12C8.8 C12D12.10 C12D12.3 C12D12.7
C12D12.9 C13C4.12 C13F10.1 C13F10.7 C13G3.6 C13G3.8 C14A11.2 C14A11.5 C14A11.9 C14B9.10 C14B9.13 C14B9.15 C14B9.t2 C14C10.8 C14F11.14 C14F11.15 C14F11.26 C14F11.29 C14F11.31 C14F11.32 C14F11.t1 C14F5.10 C14F5.11 C14H10.2 C15C6.3
C15C6.5 C15C6.t1 C15C7.12 C15F1.14 C15F1.15 C15H11.11 C15H9.4 C16A11.2 C16A3.11 C16B8.t2 C16B8.t3 C16C10.4 C16C2.7 C16D9.10 C16D9.11 C16D9.13 C16E9.10 C16E9.21 C16E9.25 C16H3.3 C16H3.6 C16H3.7 C16H3.t1 C17C3.22 C17C3.23
C17E4.10 C17G1.12 C17G1.14 C17G1.9 C17G10.14 C17H11.2 C17H12.10 C17H12.11 C17H12.2 C17H12.31 C17H12.32 C17H12.35 C17H12.37 C18A11.13 C18A11.t1 C18A11.t2 C18A3.12 C18A3.14 C18B12.11 C18B12.13 C18B12.4 C18B12.9 C18B2.4 C18D11.3 C18E9.5
C18F10.7 C18H7.16 C23G10.11 C23H4.10 C23H4.11 C24A11.11 C24A11.12 C24D10.4 C24D10.47 C24D10.6 C24F3.2 C24F3.7 C24G6.10 C24G6.11 C24G6.12 C24H10.2 C24H11.13 C24H11.2 C24H11.t1 C24H12.4 C25A1.1 C25A1.15 C25A1.16 C25A11.2 C25D7.17
C25D7.9 C25F6.10 C25F6.12 C25F6.15 C26B2.12 C26B2.7 C26B9.3 C26C6.12 C26C6.13 C26C6.14 C26C6.9 C26D10.4 C26D10.8 C26E6.15 C26E6.16 C26F1.13 C26F1.14 C26F1.3 C26G2.11 C26G2.4 C27A12.4 C27C12.1 C27C12.4 C27D6.14 C27D8.3
C27F2.9 C27H5.9 C27H6.12 C27H6.5 C28C12.11 C28G1.2 C28G1.9 C28G1.t1 C28H8.14 C28H8.2 C29A12.12 C29E4.12 C29E6.9 C29F7.3 C29F7.t2 C30C11.10 C30C11.11 C30C11.14 C30C11.9 C30E1.9 C31C9.7 C31H2.13 C31H2.5 C31H2.6 C31H5.4
C32A9.4 C32D5.11 C32D5.8 C33A11.2 C33A12.3 C33A12.4 C33C12.1 C33E10.9 C33F10.16 C33F10.19 C33F10.21 C33F10.22 C33F10.24 C33G3.10 C33G3.11 C33G3.12 C33G3.t2 C34B4.2 C34B7.1 C34C12.2 C34C12.8 C34D1.14 C34D1.4 C34D1.7 C34D10.1
C34D10.3 C34D4.4 C34E10.10 C34E11.14 C34F11.12 C34F11.16 C34F11.17 C34F6.18 C34F6.7 C34F6.9 C34G6.13 C34H3.15 C34H3.19 C35A5.3 C35A5.6 C35B8.3 C35C5.16 C35C5.17 C35C5.9 C35D10.18 C35E7.4 C35E7.6 C36A4.10 C36B1.16 C36B7.6
C36E6.2 C36E8.10 C36E8.11 C36F7.23 C36F7.24 C37A2.8 C37A2.t1 C37A5.3 C37C3.16 C37C3.2 C37C3.9 C37H5.13 C37H5.15 C37H5.16 C37H5.5 C38C6.9 C38C6.t1 C39D10.13 C39E9.12 C39F7.5 C39F7.7 C39F7.8 C40C9.11 C40C9.13 C40C9.16
C40H5.10 C40H5.13 C40H5.t1 C41C4.14 C41C4.16 C41D11.3 C41G11.18 C41G11.20 C41G11.7 C42D8.14 C42D8.t1 C43C3.8 C43G2.30 C43G2.t1 C44C10.11 C44C11.3 C44C11.5 C44E12.4 C44E12.5 C44E12.6 C45B11.7 C45B2.9 C45G9.11 C45G9.2 C46C11.5
C46C2.12 C46C2.2 C46C2.7 C46C2.8 C46F11.4 C46F11.8 C46H11.6 C47A4.1 C47D12.2 C47E8.4 C47G2.17 C47G2.18 C48E7.1 C48E7.14 C49A9.10 C49C3.15 C49C3.6 C49F8.10 C49H3.14 C49H3.3 C50B6.3 C50E3.5 C51E3.12 C51F7.3 C51F7.4
C52B9.16 C52B9.4 C52E4.14 C52E4.8 C53B4.3 C53B7.2 C53B7.8 C53C11.7 C53C7.t1 C53C7.t2 C53D5.1 C53D6.6 C53H9.2 C53H9.3 C54C6.9 C54D1.8 C54D10.10 C54E10.6 C54E4.10 C54G4.11 C54G4.12 C54G7.11 C54G7.16 C54H2.10 C56A3.4
C56A3.5 C56C10.15 C56G2.18 C56G2.21 cab-1 cacn-1 cah-3 cal-5 calf-1 calm-1 calu-2 cam-1 cap-1 cap-2 car-1 cas-1 cash-1 casy-1 cav-2 cbp-1 CC8.2 ccar-1 ccch-1 ccch-3 cccp-1
ccd-5 ccdc-12 ccdc-47 ccf-1 ccnk-1 cct-1 cct-2 cct-5 cct-6 cct-7 cct-8 ccz-1 CD4.13 CD4.14 CD4.17 CD4.18 CD4.19 cdc-14 cdc-42 cdc-48.1 cdc-6 cdgs-1 cdk-11.2 cdk-4 cdk-5
cdk-7 cdk-9 cdkr-3 cdl-1 cdo-1 cdt-1 cebp-1 cebp-2 cec-3 cec-5 ced-5 ced-9 ceh-12 ceh-13 ceh-20 ceh-38 ceh-39 cel-1 cept-2 cerk-1 cert-1 cest-26 cest-33 cest-5.1 cey-4
cfim-1 cgh-1 chaf-2 chch-3 chd-7 che-14 chin-1 chk-1 chmp-7 chpf-2 cht-3 chup-1 ciao-1 cic-1 cids-2 cisd-3.1 cit-1.1 cit-1.2 citk-1 citk-2 cka-2 ckb-4 cku-80 cle-1 clec-102
clec-104 clec-149 clec-53 clec-87 clh-5 clic-1 clip-1 clp-4 clpp-1 cls-2 clsp-1 clu-1 cmk-1 cmtr-1 cmtr-2 cnb-1 cnk-1 cnnm-2 cnnm-5 cnt-1 coa-3 coa-5 coel-1 cogc-2 cogc-3
cogc-4 cogc-8 coh-1 col-117 col-160 col-185 col-2 col-3 col-33 col-38 col-63 col-71 col-8 col-84 col-86 copb-2 copg-1 copz-1 coq-3 cosa-1 cox-10 cox-14 cox-4 cox-5A cox-5B
cox-6B cox-6C cpd-2 cpf-1 cpf-2 cpn-3 cpna-5 cpr-9 cpsf-1 cpt-2 cpz-1 cpz-2 crh-1 crh-2 cri-1 cri-2 crn-1 crt-1 csb-1 csc-1 cTel17.1 cTel17.2 ctf-4 ctl-3 ctnb-1
cts-1 ctsa-1.1 cul-3 cul-4 cup-14 cup-16 cup-2 cut-1 cwf-19L1 cwf-19L2 cwn-1 cyb-1 cyc-1 cyc-2.1 cye-1 cyk-3 cyn-1 cyn-10 cyn-3 cyn-4 cyn-7 cyn-8 cyp-13A2 cyp-13A5 cyp-33A1
cyp-33C9 cyp-34A8 czw-1 D1005.10 D1005.4 D1007.20 D1007.22 D1022.15 D1022.9 D1046.11 D1046.6 D1046.t1 D1053.2 D1053.5 D1069.3 D1073.2 D1073.3 D1086.8 D2005.4 D2007.6 D2021.5 D2021.6 D2023.1 D2023.12 D2023.17
D2024.15 D2024.4 D2030.2 D2092.13 D2096.14 dad-1 daf-16 daf-19 daf-2 daf-3 daf-31 dagl-2 dao-5 dap-1 dbt-1 dcaf-1 dcn-1 dcp-66 ddo-2 ddp-1 ddx-15 ddx-17 ddx-19 del-10 DH11.2
DH11.5 dhhc-1 dhhc-10 dhhc-14 dhhc-4 dhhc-7 dhhc-9 dhs-11 dhs-16 dhs-2 dhs-25 dhs-8 dib-1 din-1 dip-2 dis-3 djr-1.2 dkc-1 DL2.2 dlc-1 dld-1 dlgr-1 dli-1 dlk-1 dlst-1
dmd-6 dna-2 dnbp-1 dnc-1 dnc-2 dnc-3 dnj-1 dnj-10 dnj-11 dnj-12 dnj-13 dnj-14 dnj-16 dnj-19 dnj-20 dnj-22 dnj-25 dnj-28 dnj-29 dnj-5 dnj-7 dnj-9 dnsn-1 dog-1 dot-1.1
dph-3 dpl-1 dpm-3 dpsm-1 dpy-10 dpy-20 dpy-22 dpy-23 dpy-26 dpy-27 dpy-30 dpy-31 drap-1 dre-1 drr-2 dscc-1 dsh-1 dsl-1 dur-1 dus-2 dvc-1 DY3.11 DY3.12 dyc-1 dyn-1
E01A2.9 E01B7.2 E01G4.3 E01G4.7 E01H11.t1 E02C12.15 E02D9.1 E02H1.1 E03E2.t1 E03H4.8 E03H4.9 E04F6.6 E04F6.8 eaf-1 ears-2 eas-1 eat-16 eat-17 eat-18 ech-2 ech-5 ecps-1 edc-4 eea-1 EEED8.2
eef-1A.1 eef-1A.2 eef-1B.1 eef-1B.2 eef-1G eef-2 eel-1 eelo-1 eelo-2 efl-1 efr-3 EGAP1.1 EGAP3.2 egg-5 egl-21 egl-30 egl-4 ego-2 eif-1 eif-1.A eif-2Bbeta eif-2Bdelta eif-2Bgamma eif-3.B eif-3.C
eif-3.D eif-3.E eif-3.G eif-3.I eif-3.J eif-6 ekl-4 ekl-5 ekl-6 elb-1 elks-1 elof-1 elt-3 emb-1 emb-5 emc-6 emr-1 emre-1 enee-1 enpl-1 enri-1 ent-2 enu-3.1 enu-3.2 eor-2
epc-1 epg-6 epg-7 epg-8 epn-1 eps-8 erfa-1 erfa-3 ergi-3 erh-1 ero-1 etr-1 evl-14 exo-1 exoc-7 exoc-8 exos-4.1 exos-9 F01D4.5 F01D5.12 F01D5.14 F01E11.12 F01E11.13 F01E11.9 F01G12.9
F01G4.6 F02A9.1 F02C12.10 F02C12.3 F02C12.9 F02D10.11 F02D10.12 F02D10.14 F02D10.t2 F02E9.1 F02E9.3 F02E9.5 F02H6.72 F02H6.t1 F07A11.10 F07A11.15 F07C3.11 F07C3.14 F07C6.4 F07E5.5 F07H5.3 F07H5.4 F07H5.5 F08B6.1 F08B6.6
F08C6.10 F08D12.12 F08F3.10 F08F3.12 F08F3.15 F08F3.4 F08G12.3 F08G12.5 F08G2.13 F08G2.5 F08G5.14 F08G5.17 F08G5.19 F09A5.11 F09A5.3 F09B9.7 F09B9.t1 F09C3.8 F09C8.2 F09D5.10 F09D5.5 F09D5.8 F09D5.9 F09E5.11 F09E5.18
F09E5.22 F09E5.23 F09E5.3 F09E5.9 F09G2.14 F09G2.2 F10C1.16 F10C1.17 F10C1.18 F10C1.t1 F10C1.t2 F10D7.5 F10E9.11 F10E9.15 F10E9.16 F10E9.18 F10E9.23 F10E9.4 F10E9.5 F10E9.7 F10G7.9 F10G8.11 F10G8.12 F11A1.13 F11A1.14
F11A10.9 F11A6.11 F11A6.13 F11A6.5 F11C1.1 F11C1.12 F11C1.13 F11C1.7 F11D5.32 F11E6.19 F11H8.6 F12D9.4 F12F6.11 F12F6.12 F12F6.13 F12F6.14 F12F6.15 F12F6.17 F12F6.18 F12F6.19 F13A7.14 F13C5.2 F13D11.12 F13D11.13 F13D11.15
F13D11.19 F13D11.9 F13D12.10 F13D12.11 F13D12.8 F13G11.145 F13G3.10 F13H6.22 F13H6.25 F13H6.27 F13H6.6 F13H8.2 F14B4.t1 F14B6.t2 F14B8.t1 F14E5.8 F14F11.3 F15A2.12 F15A8.14 F15B9.10 F15B9.13 F15B9.14 F15B9.8 F15B9.t1 F15C11.4
F15G9.5 F15G9.8 F15G9.t1 F15G9.t2 F16A11.13 F16A11.7 F16A11.8 F16B12.6 F17C11.15 F17C8.10 F17C8.3 F17E5.2 F17H10.1 F17H10.2 F17H10.8 F17H10.t1 F18A11.10 F18A11.3 F18A11.8 F18C5.14 F18G5.6 F18H3.1 F18H3.4 F18H3.7 F19B10.1
F19C6.11 F19C6.2 F19D8.9 F19F10.11 F19H6.t1 F19H8.6 F19H8.t1 F20D1.13 F20D1.15 F20D1.3 F20D12.10 F20D12.12 F20G2.7 F20H11.4 F21C10.10 F21C10.3 F21C3.7 F21C3.t1 F21D12.3 F21D5.7 F21F12.2 F21F3.7 F22B3.12 F22B3.15 F22B3.16
F22B7.t5 F22D3.4 F22D3.7 F22D6.14 F22E12.10 F22E12.9 F22E5.13 F22E5.6 F22F1.3 F22F1.t7 F22F7.7 F22G12.t1 F25B4.4 F25B5.3 F25B5.9 F25D1.11 F25D7.11 F25D7.6 F25D7.9 F25E5.1 F25E5.8 F25F2.1 F25G6.9 F25H2.15 F25H2.4
F25H9.7 F26A10.10 F26A10.12 F26A10.14 F26A10.17 F26A10.24 F26A3.4 F26D10.22 F26E4.14 F26E4.16 F26E4.2 F26F12.17 F26F12.19 F26F12.3 F26F2.7 F26F4.14 F26G1.1 F27C1.16 F27C1.17 F27C1.2 F27D4.4 F27D4.7 F28A12.6 F28C1.1 F28C1.12
F28C1.14 F28C10.3 F28C6.11 F28D1.13 F28D9.6 F28E10.1 F28E10.10 F28E10.11 F28E10.14 F28F9.10 F28F9.11 F28F9.12 F28F9.15 F28F9.3 F28F9.7 F28H6.7 F28H6.9 F28H6.t1 F29A7.3 F29A7.4 F29A7.6 F29B9.11 F29B9.14 F29C4.12 F29C4.9
F29C4.t1 F29F11.14 F29F11.8 F29G9.10 F29G9.11 F29G9.12 F30A10.3 F30F8.10 F30F8.5 F30H5.4 F31A3.5 F31A3.6 F31D4.2 F31E8.12 F31E8.13 F31E8.14 F31E8.20 F31E8.8 F31F7.2 F31F7.4 F31F7.5 F31F7.6 F32A11.1 F32A6.11 F32A6.7
F32B4.12 F32B4.5 F32B4.t1 F32B5.6 F32B5.7 F32B5.9 F32D8.13 F32D8.14 F32D8.17 F32D8.5 F32E10.10 F32G8.11 F32H2.10 F32H5.1 F32H5.3 F32H5.8 F33A8.11 F33C8.4 F33C8.6 F33C8.7 F33C8.9 F33E2.4 F33G12.6 F33G12.9 F33G12.t1
F33H2.2 F33H2.3 F35A5.8 F35C11.6 F35D11.4 F35D2.16 F35F10.1 F35F10.10 F35G12.7 F35G2.12 F35G2.3 F35H12.1 F35H8.10 F35H8.t1 F36A2.7 F36A2.9 F36D3.1 F36F2.2 F36F2.8 F36H1.14 F36H9.7 F37B12.5 F37B12.9 F37C4.5 F37D6.10
F37D6.8 F37F2.2 F37F2.4 F37H8.10 F37H8.5 F38A1.8 F38A5.2 F38A6.4 F38B6.10 F38B6.14 F38B6.17 F38B6.20 F38B7.15 F38B7.16 F38E1.6 F38E11.10 F38E11.14 F38E11.25 F38E11.9 F38E9.8 F38G1.t2 F38H4.16 F39B1.5 F39B1.t1 F39B2.14
F39B2.3 F39D8.3 F39G3.3 F39H11.1 F39H2.3 F40A3.1 F40B5.2 F40E10.7 F40F11.3 F40F11.5 F40F4.7 F40F8.11 F40F9.14 F40F9.15 F41B4.1 F41C6.11 F41C6.13 F41D9.15 F41D9.t1 F41D9.t2 F41D9.t3 F41H10.3 F41H10.4 F42A10.5 F42A9.13
F42A9.6 F42C5.14 F42C5.16 F42E11.6 F42G10.1 F42G8.16 F42G9.10 F43B10.1 F43B10.4 F43B10.5 F43C11.14 F43C11.6 F43C9.5 F43C9.7 F43C9.8 F43C9.t1 F43D2.11 F43D2.12 F43D2.13 F43E12.2 F43E12.5 F43E2.1 F44A2.10 F44A2.t1 F44A6.4
F44B9.11 F44B9.8 F44C4.12 F44D12.17 F44D12.18 F44E2.8 F44E2.9 F44E5.14 F44E5.4 F44E5.5 F44E7.13 F44E7.17 F44E7.4 F44E7.5 F44E7.9 F44G4.3 F45D3.10 F45D3.16 F45D3.8 F45E4.6 F45F2.10 F45H7.12 F45H7.15 F45H7.8 F45H7.t1
F46B6.15 F46C5.10 F46C5.6 F46C8.16 F46C8.17 F46E10.3 F46F2.12 F46F3.10 F46F3.20 F46F3.9 F46G11.11 F46G11.14 F46G11.19 F46G11.t1 F46G11.t2 F46H5.2 F46H5.3 F46H5.4 F46H5.9 F47B10.11 F47B10.12 F47B10.8 F47B10.9 F47B7.12 F47B8.8
F47D12.9 F47E1.15 F47E1.9 F47F2.1 F47F2.8 F47F6.13 F47F6.14 F47F6.15 F47G3.1 F47G4.13 F47G4.9 F47G6.t1 F48A11.4 F48B9.11 F48C1.12 F48C11.5 F48C5.4 F48E3.11 F48E8.2 F48E8.8 F48F7.5 F48F7.6 F48G7.4 F49B2.8 F49C12.9
F49E10.20 F49H12.8 F52B5.9 F52C12.2 F52C9.10 F52C9.t1 F52D10.12 F52D10.7 F52D10.9 F52E1.5 F52E10.8 F52F10.2 F52H2.1 F52H2.10 F52H2.14 F52H2.5 F52H2.t1 F52H2.t2 F53B2.15 F53B3.10 F53B3.12 F53B3.5 F53B3.6 F53B3.8 F53C11.4
F53C11.5 F53C3.6 F53F10.7 F53F4.4 F53F8.5 F53G12.12 F53G12.16 F53H4.4 F53H4.6 F54A3.10 F54B11.5 F54B11.9 F54C4.4 F54C9.12 F54C9.14 F54C9.16 F54C9.17 F54D10.5 F54D11.4 F54D12.16 F54D5.21 F54D5.22 F54D5.5 F54D5.9 F54E4.10
F54E4.14 F54E4.17 F54E4.3 F54E4.5 F54E4.6 F54E7.10 F54E7.11 F54F12.6 F54F2.10 F54F2.13 F54H12.9 F55A11.1 F55A11.10 F55A11.11 F55A11.13 F55A3.7 F55A4.11 F55A4.12 F55B12.10 F55C10.8 F55F10.1 F55F3.9 F55F8.3 F55G7.1 F55G7.6
F55G7.t2 F55H12.7 F56A12.10 F56A12.8 F56A8.10 F56A8.3 F56B3.11 F56C3.t1 F56C9.10 F56D1.10 F56E3.16 F56E3.17 F56F10.2 F56F3.10 F56F3.11 F56F3.t1 F56G4.6 F56H11.10 F56H11.9 F57A10.2 F57B1.15 F57B1.5 F57B10.17 F57B7.9 F57C2.5
F57F5.7 F57F5.t1 F57G12.1 F57G12.10 F57G12.14 F57G12.4 F57G12.6 F57G12.8 F57G12.t2 F57H12.10 F58A3.6 F58B3.6 F58D5.t1 F58E6.11 F58E6.15 F58F12.1 F58F12.10 F58F12.7 F58G1.11 F58G11.10 F58H1.15 F58H1.17 F58H1.19 F58H1.21 F58H1.23
F58H1.24 F58H1.25 F58H1.3 F58H7.9 F59A2.5 F59A6.11 F59C6.15 F59C6.18 F59C6.19 F59D12.11 F59E12.14 F59F5.9 fahd-1 famh-136 fan-1 farl-11 fars-1 fat-6 fau-1 fbxa-124 fbxa-128 fbxa-141 fbxa-61 fbxa-90 fbxa-97
fbxb-58 fbxb-72 fbxb-85 fbxc-23 fbxc-33 fbxc-44 fbxl-2 fce-2 fdgt-2 fdx-2 fib-1 fic-1 fipp-1 fipr-17 fipr-21 fipr-22 fkb-2 fkb-3 fkb-6 fkh-7 fkh-9 flcn-1 fld-1 flp-23 flwr-1
fnta-1 frg-1 frm-10 ftt-2 fubl-1 fubl-2 fubl-3 fum-1 fust-1 gad-1 gap-2 gbb-1 gcc-1 gck-1 gcl-1 gclm-1 gcn-1 gcy-33 gcy-35 gdh-1 gei-1 gei-6 gen-1 gex-3 gex-4
gfi-3 gfrl-1 gid-1 gid-7 git-1 glb-1 glb-18 glb-22 gldc-1 gldi-2 gldi-8 glel-1 glit-1 gln-3 glo-4 glr-6 glrx-10 gly-12 gly-13 gly-5 gly-9 gmap-1 gmeb-1 gmn-1 gmpr-1
gmps-1 gob-1 golg-4 got-1.2 got-2.2 gpa-7 gpa-9 gpap-1 gpc-2 gpcp-1 gpdh-2 gphr-1 gpr-2 grk-1 grl-17 grl-7 grld-1 grsp-1 grsp-2 gsa-1 gskl-1 gsox-1 gsp-1 gsp-2 gss-1
gst-27 gst-42 gst-7 gta-1 gtap-2 gtbp-1 gtf-2E2 gtsf-1 gut-2 gyf-1 H01A20.4 H01G02.12 H01G02.3 H03A11.8 H04D03.5 H05G16.2 H06A10.3 H06A10.t1 H06I04.11 H06I04.12 H06I04.13 H06I04.3 H06I04.8 H06I04.9 H08J11.11
H08J11.13 H08J11.8 H08J11.9 H08J11.t3 H08J11.t4 H08J11.t5 H12D21.9 H12I19.115 H14A12.8 H14E04.2 H18N23.2 H21P03.7 H22K11.8 H24G06.2 H28G03.2 H35B03.2 H35N09.2 H36N01.1 H36N01.4 H37A05.6 H40L08.2 H40L08.3 H40L08.6 H41C03.3 hach-1
haf-2 haf-3 haps-1 har-1 hars-1 hat-1 hcp-1 hcp-3 hcp-6 hda-6 hecd-1 hel-1 hex-3 hgap-2 hid-1 hil-1 hil-2 hil-3 hil-7 him-1 him-17 him-19 him-4 hinf-1 hint-3
his-24 his-31 his-32 his-37 his-59 his-60 his-61 his-62 his-67 his-68 his-72 hlb-1 hlh-1 hlh-11 hlh-30 hmg-1.1 hmg-11 hmg-6 hmgs-1 hmp-1 hot-6 hpo-29 hpo-30 hpo-8 hpo-9

Factor: mab-5 (Homeobox protein mab-5)
